Organism: Homo sapiens
Source: Rat Genome Database disease ontology annotations
Evidence codes: EXP inferred from experiment; IAGP association of genotype and phenotype

Genes annotated directly (1):
- MKKS (MKKS centrosomal shuttling protein): EXP from CTD; IAGP from ClinVar; IAGP from OMIM; 12 more

Disease: McKusick-Kaufman syndrome
A syndrome characterized by neonatal onset of genitourinary malformations, especially hydrometrocolpos, polydactyly, and, more rarely, heart or gastrointestinal malformations that has material basis in homozygous or compound heterozygous mutation in MKKS on 20p12.2.
Identifier: DOID:0111255
Synonyms: HMCS; hydrometrocolpos, postaxial polydactyly, and congenital heart malformation; hydrometrocolpos-postaxial polydactyly syndrome; hydrometrocolpos syndrome; MKKS
Parent terms: is a autosomal recessive disease; is a polydactyly; is a congenital heart disease; is a syndrome; is a uterine disease; is a Hydrocolpos; is a Multiple Abnormalities
